inositol-3,5-bisdiphosphate-2,3,4,6-tetrakisphosphate 5-diphosphatase activity
Bos taurus, Gene Ontology annotations

Catalysis of the reaction: 3,5-bisdiphospho-1D-myo-inositol 2,3,4,6-tetrakisphosphate + H2O = 3-diphospho-1D-myo-inositol 1,2,4,5,6-pentakisphosphate + phosphate + 2 H+.

Identifier: GO:0052848
Parent terms: is a inositol bisdiphosphate tetrakisphosphate diphosphatase activity
Aspect: molecular function
Evidence codes: IEA electronic annotation; ISS sequence or structural similarity

Genes annotated directly (1):
- NUDT3 (nudix hydrolase 3): enables, ISS; IEA
